# benign recurrent intrahepatic cholestasis 1

Organism: Homo sapiens
Source: Alliance of Genome Resources disease annotations
Evidence codes: IAGP association of genotype and phenotype

A benign recurrent intrahepatic cholestasis characterized by typically autosomal recessive inheritance that has material basis in mutation in the ATP8B1 gene on chromosome 18q.

Associated genes (1):
- ATP8B1 (ATPase phospholipid transporting 8B1): implicated, IAGP PMID:9918928; IAGP

Identifier: DOID:0070231
Synonyms: BENIGN RECURRENT INTRAHEPATIC CHOLESTASIS TYPE 1; BRIC1; BRIC type 1; Summerskill syndrome
Parent terms: is a autosomal recessive disease; is a benign recurrent intrahepatic cholestasis
